Organism: Mus musculus
Source: Mouse Genome Informatics, Mammalian Phenotype annotations of single-gene genotypes
Further genes annotated only to more specific terms: 578

Genes whose perturbation gives this phenotype (39):
- Atp7a (ATPase, copper transporting, alpha polypeptide): Atp7a<Mo-12H>/Atp7a<+>; Atp7a<Mo-to>/Atp7a<+>; Atp7a<Mo-dp>/Y
- Bmp5 (bone morphogenetic protein 5): Bmp5<se>/Bmp5<se> PMID:7710253
- Bmpr1b (bone morphogenetic protein receptor, type 1B): Bmpr1b<tm1Kml>/Bmpr1b<tm1Kml> PMID:10631182; Bmpr1b<Tg(ACTB-FLP)4917Dym>/Bmpr1b<Tg(ACTB-FLP)4917Dym> PMID:10631181
- Cbfb (core binding factor beta): Cbfb<tm2.1Spe>/Cbfb<tm2.1Spe> PMID:16940420; Cbfb<tm1Spe>/Cbfb<tm2.1Spe> PMID:16940420
- Cdkn1c (cyclin dependent kinase inhibitor 1C): Cdkn1c<tm1Bbd>/Cdkn1c<tm1Bbd> PMID:9136926
- Chsy1 (chondroitin sulfate synthase 1): Chsy1<tm1Lex>/Chsy1<tm1Lex> PMID:22280990
- Col1a1 (collagen, type I, alpha 1): Col1a1<tm1Jae>/Col1a1<tm1Jae> PMID:10021460
- Col2a1 (collagen, type II, alpha 1): Col2a1<tm1Prc>/Col2a1<tm1Prc> PMID:7590256
- Cxxc5 (CXXC finger 5): Cxxc5<tm1Kych>/Cxxc5<tm1Kych> PMID:25633194
- Cyp26b1 (cytochrome P450, family 26, subfamily b, polypeptide 1): Cyp26b1<tm1Hmd>/Cyp26b1<tm1Hmd> PMID:15030763
- Cyp51 (cytochrome P450, family 51): Cyp51<tm1.1Bfro>/Cyp51<tm1.1Bfro> PMID:21705796
- Dym (dymeclin): Dym<Gt(GTR1.3)1Rul>/Dym<Gt(GTR1.3)1Rul> PMID:18852472
- En1 (engrailed 1): En1<tm5(en)Alj>/En1<tm5(en)Alj> PMID:8684466
- Fgf18 (fibroblast growth factor 18): Fgf18<tm1Dor>/Fgf18<tm1Dor> PMID:11937493
- Flnb (filamin, beta): Flnb<tm1Vshn>/Flnb<tm1Vshn> PMID:17510210
- Foxc1 (forkhead box C1): Foxc1<ch>/Foxc1<ch>
- Gas1 (growth arrest specific 1): Gas1<tm1Fan>/Gas1<tm1Fan> PMID:12399319
- Gdf5 (growth differentiation factor 5): Gdf5<bp>/Gdf5<bp>; Gdf5<bp-J>/Gdf5<bp-J> PMID:10631181; Gdf5<bp-4J>/Gdf5<bp-4J>
- Gli3 (GLI-Kruppel family member GLI3): Gli3<Xt>/Gli3<Xt> PMID:6049666
- Gusb (glucuronidase, beta): Gusb<tm1Sly>/Gusb<tm1Sly> PMID:12403825
- Gy (gyro deletion region): Gy/Y PMID:15029877
- Hapln1 (hyaluronan and proteoglycan link protein 1): Hapln1<tm1Nid>/Hapln1<tm1Nid> PMID:9988279
- Hoxa13 (homeobox A13): Hoxa13<Hd>/Hoxa13<Hd> PMID:5519671
- mpc116H: mpc116H/mpc116H PMID:27534441
- Npr3 (natriuretic peptide receptor 3): Npr3<stri>/Npr3<stri> PMID:10468599
- Pbx1 (pre B cell leukemia homeobox 1): Pbx1<tm1Mlc>/Pbx1<tm1Mlc> PMID:11566859
- Phex (phosphate regulating endopeptidase homolog, X-linked): Phex<Hyp-Duk>/Y PMID:15029877
- Recql4 (RecQ protein-like 4): Recql4<tm1Glu>/Recql4<tm1Glu> PMID:15703196
- Shh (sonic hedgehog signaling molecule): Shh<tm1(EGFP/cre)Cjt>/Shh<tm1(EGFP/cre)Cjt> PMID:15315763
- Slc30a5 (solute carrier family 30 (zinc transporter), member 5): Slc30a5<tm1Ynak>/Slc30a5<tm1Ynak> PMID:12095919
- Smpd3 (sphingomyelin phosphodiesterase 3, neutral): Smpd3<fro>/Smpd3<fro> PMID:8456819
- Tbx15 (T-box 15): Tbx15<de>/Tbx15<de> PMID:13654621
- Trp63 (transformation related protein 63): Trp63<tm2Brd>/Trp63<tm2Brd> PMID:10227293; Trp63<tm1Brd>/Trp63<tm1Brd> PMID:10227293
- Ttc21b (tetratricopeptide repeat domain 21B): Ttc21b<aln>/Ttc21b<aln> PMID:11818962
- Twist1 (twist basic helix-loop-helix transcription factor 1): Twist1<Ska10>/Twist1<+>
- Twsg1 (twisted gastrulation BMP signaling modulator 1): Twsg1<tm1Nosa>/Twsg1<tm1Nosa> PMID:12665593
- Vcp (valosin containing protein): Vcp<tm1Itl>/Vcp<tm1Itl> PMID:23029473
- Vdr (vitamin D (1,25-dihydroxyvitamin D3) receptor): Vdr<tm1Ska>/Vdr<tm1Ska> PMID:9241280
- Zic2 (zinc finger protein of the cerebellum 2): Zic2<tm1Jaru>/Zic2<tm1Jaru> PMID:10677508

Phenotype: abnormal limb bone morphology
any structural anomaly of the limb or autopod bones
Identifier: MP:0002115
Synonyms: abnormal skeleton extremities morphology; dysplastic skeletal extremities; skeletal: extremities defects
Parent terms: is a abnormal limb morphology; is a abnormal appendicular skeleton morphology
Child terms with annotated genes: abnormal carpal bone morphology (41); abnormal tarsal bone morphology (41); abnormal patella morphology (19); abnormal sesamoid bone of gastrocnemius morphology (5); abnormal limb long bone morphology (593)
